Gene set: GI-ME-N
Species: Homo sapiens
Database: Harmonizome dataset GDSC Cell Line Gene Expression Profiles
Set type: cell line
Association: gene-cell line associations by differential expression of gene across cell lines
Measurement: gene expression by microarray

High expression (104):
- SHROOM2 (shroom family member 2)
- CXCL12 (C-X-C motif chemokine ligand 12)
- SULT1B1 (sulfotransferase family 1B member 1)
- TMEM35A (transmembrane protein 35A)
- SERPINB7 (serpin family B member 7)
- ING2 (inhibitor of growth family member 2)
- GABRB1 (gamma-aminobutyric acid type A receptor subunit beta1)
- LRRC17 (leucine rich repeat containing 17)
- HSPB6 (heat shock protein family B (small) member 6)
- WWC3 (WWC family member 3)
- TRHDE (thyrotropin releasing hormone degrading enzyme)
- LOC257152
- FGF1 (fibroblast growth factor 1)
- SFRP1 (secreted frizzled related protein 1)
- GLIPR1 (GLI pathogenesis related 1)
- EHD3 (EH domain containing 3)
- FKBP1A (FKBP prolyl isomerase 1A)
- NEDD8 (NEDD8 ubiquitin like modifier)
- ANKRD28 (ankyrin repeat domain 28)
- MAB21L2 (mab-21 like 2)
- ARSJ (arylsulfatase family member J)
- PIGG (phosphatidylinositol glycan anchor biosynthesis class G (EMM blood group))
- ABCA8 (ATP binding cassette subfamily A member 8)
- PRKCA (protein kinase C alpha)
- CST3 (cystatin C)
- LMOD1 (leiomodin 1)
- RIMS1 (regulating synaptic membrane exocytosis 1)
- SOCS5 (suppressor of cytokine signaling 5)
- MAGEC1 (MAGE family member C1)
- LTBP1 (latent transforming growth factor beta binding protein 1)
- EMILIN1 (elastin microfibril interfacer 1)
- HAPLN1 (hyaluronan and proteoglycan link protein 1)
- CPA4 (carboxypeptidase A4)
- RGS4 (regulator of G protein signaling 4)
- FTSJ3 (FtsJ RNA 2'-O-methyltransferase 3)
- EDIL3 (EGF like and discoidin domains 3)
- IDS (iduronate 2-sulfatase)
- SLC25A32 (solute carrier family 25 member 32)
- NXT2 (nuclear transport factor 2 like export factor 2)
- PRPF31 (pre-mRNA processing factor 31)
- KLHL4 (kelch like family member 4)
- MMP2 (matrix metallopeptidase 2)
- MRPS6 (mitochondrial ribosomal protein S6)
- CETN2 (centrin 2)
- COL1A1 (collagen type I alpha 1 chain)
- EIF2B1 (eukaryotic translation initiation factor 2B subunit alpha)
- DDB1 (damage specific DNA binding protein 1)
- WDR1 (WD repeat domain 1)
- METTL3 (methyltransferase 3, N6-adenosine-methyltransferase complex catalytic subunit)
- PTGER2 (prostaglandin E receptor 2)
- EGR3 (early growth response 3)
- FOXC2 (forkhead box C2)
- KLF10 (KLF transcription factor 10)
- ITGA10 (integrin subunit alpha 10)
- ZMYND8 (zinc finger MYND-type containing 8)
- UBE3B (ubiquitin protein ligase E3B)
- CCN4 (cellular communication network factor 4)
- EXTL2 (exostosin like glycosyltransferase 2)
- FGF5 (fibroblast growth factor 5)
- TNR (tenascin R)
- ZSCAN5A (zinc finger and SCAN domain containing 5A)
- KRABD4 (KRAB domain containing 4)
- RTL8C (retrotransposon Gag like 8C)
- PRAF2 (PRA1 domain family member 2)
- CNTNAP3B (contactin associated protein family member 3B)
- TPBG (trophoblast glycoprotein)
- CD33 (CD33 molecule)
- ITPRID2 (ITPR interacting domain containing 2)
- CHMP2A (charged multivesicular body protein 2A)
- PIGL (phosphatidylinositol glycan anchor biosynthesis class L)
- PPP4R2 (protein phosphatase 4 regulatory subunit 2)
- KLF6 (KLF transcription factor 6)
- DNMBP (dynamin binding protein)
- PSD3 (pleckstrin and Sec7 domain containing 3)
- GEMIN6 (gem nuclear organelle associated protein 6)
- CUL4B (cullin 4B)
- FGF13 (fibroblast growth factor 13)
- ARFIP1 (ARF interacting protein 1)
- CLP1 (cleavage factor polyribonucleotide kinase subunit 1)
- COL3A1 (collagen type III alpha 1 chain)
- FJX1 (four-jointed box kinase 1)
- IGFBP4 (insulin like growth factor binding protein 4)
- NLRP1 (NLR family pyrin domain containing 1)
- ADAM19 (ADAM metallopeptidase domain 19)
- FAP (fibroblast activation protein alpha)
- PRPF4 (pre-mRNA splicing tri-snRNP complex factor PRPF4)
- SLC22A8 (solute carrier family 22 member 8)
- CSDC2 (cold shock domain containing C2)
- NEK9 (NIMA related kinase 9)
- PGK1 (phosphoglycerate kinase 1)
- MARCHF3 (membrane associated ring-CH-type finger 3)
- SPAG16 (sperm associated antigen 16)
- KBTBD4 (kelch repeat and BTB domain containing 4)
- EBNA1BP2 (EBNA1 binding protein 2)
- GLT8D1 (glycosyltransferase 8 domain containing 1)
- FRG1 (FSHD region gene 1)
- EIF3I (eukaryotic translation initiation factor 3 subunit I)
- SEPTIN11 (septin 11)
- MFAP5 (microfibril associated protein 5)
- SEC31A (SEC31 homolog A, COPII component)
- LRBA (LPS responsive beige-like anchor protein)
- TIMM10 (translocase of inner mitochondrial membrane 10)
- BDKRB1 (bradykinin receptor B1)
- MXRA7 (matrix remodeling associated 7)

Low expression (288):
HECA, ADAP2, ZNF468, TPD52, PTP4A3, EML2, TLR5, NPEPL1, TMC6, FAM76A, HP1BP3, PENK, SCN1A, FPR2, CTSH, HOXB7, NDUFS6, IDUA, CEP295, HOXB9, SREBF2, CCNJL, ALOX5AP, AKAP7, RAB6A,
MMP3, GRIK1, NOX5, TRPM2, H2BC4, TBKBP1, LMCD1, TACR2, UPP1, FUCA1, TP53AIP1, FGFR2, S100A8, PLEKHG3, ATG4A, RNF17, NF1, CHRND, PARP11, FASTKD3, UNC93B1, HLF, RAP2B, SLC11A1, HLA-G,
OVOL2, HLA-A, OSR2, GMEB1, P2RY14, GCA, SYP, PGC, PAGE4, IL15RA, SHC2, PPARA, LAIR2, GATM, HOXA5, RAVER2, TMOD1, HFE, IQCC, SDHB, ENSA, SLC12A7, GUCA1A, SLC6A9, FAM90A1,
TRAF2, PYGM, HES1, ALDH4A1, MEGF6, PAFAH2, IL2RG, MANSC1, ASB4, OR3A3, HLA-E, MTMR7, TAAR2, IRF7, CLK4, PCMT1, PRUNE1, MMP27, MTRR, SEMA4D, RAG1, GPT, ARHGEF9, NOTCH2, GAD1,
HLA-B, TMEM176B, STAT6, HLA-F, ABCB8, SNX10, NADK, TES, SHMT1, FBXW4, TLE2, GCM1, NAPG, APOBEC3A, MBP, TCL1A, FSTL4, ABCA5, PGGHG, MSX2, GPR18, CSF2, KCNS3, F11R, GPRC5D,
APOBEC2, CHD2, UVRAG, UNG, DGKG, BBOX1, PYHIN1, EGR4, RPRM, DHRS12, DHRS2, OR12D2, CXCL10, AFG3L2, PAK6, NDRG2, STC2, GLP2R, AGPAT2, HYOU1, AIF1, RABIF, CEP43, SLC35F2, LLGL2,
CD72, PKP1, MATN1, WTAP, ICAM1, DHCR7, PAK1, TNMD, PAQR5, CDKN2D, AUH, MMRN2, BMPR1B, PAEP, SCAND2P, SIGIRR, CYBA, VDAC3, NR6A1, SLAMF1, L1TD1, MGMT, EPS8L3, HCG4B, CLDN16,
OGN, WNT6, ARAP3, TSPAN13, PRSS16, HSPA6, CD55, GPR63, KANK1, SUN2, USP25, SAA1, RORC, CPEB3, NAAA, AP2A2, FUT4, KLF11, ALDH8A1, FCN2, PLA2G4C, MGLL, PRL, PHACTR4, FAR2,
DLK2, HMX1, CCDC9, CIB2, HLA-DRB4, TALDO1, PODXL2, CRYBB2, B4GALT6, RARRES2, KLK10, PPIE, CBX7, MYBPC1, CD93, NSUN5, ABCG1, SLC27A6, AHR, SCN4A, FXYD3, PDLIM1, CYP51A1, NEU3, RALGDS,
ASMT, RS1, AGL, BACE2, CBLIF, CEP104, DNAI2, RNF185, CYRIA, USP39, ADAMTS20, MTOR, SPIN2A, HLCS, HSPA2, RELN, PSD4, IL1RAPL2, TNFSF15, AMPD3, HOXA3, MAP1LC3C, TSPAN12, OSBP, TLE5,
SREBF1, EPHB4, BEST1, ITCH, INPPL1, SOCS2, LDHAL6B, GRIN2C, ADAMTSL2, GJA10, SPCS2, SPON1, TSPAN15, SCGN, CD2AP, DSG2, ICAM2, DRD1, ART4, GJB3, DHX58, RCC1, DDX3Y, HSD17B14, CLEC4E,
COL4A3, RGS6, PRRG4, SUGP1, CBFA2T3, CXCL1, GPX7, TAAR3P, UMOD, UBE2J1, COL4A2, ABCA3, LALBA
